microRNA set: negative regulation of SCF-dependent proteasomal ubiquitin-dependent catabolic process (GO:0062026)
Species: Mus musculus
Database: miEAA, GO Annotations indirect mature

microRNAs (3):
mmu-miR-22-3p, mmu-miR-3966, mmu-miR-692
